# Waardenburg syndrome type 1

Organism: Rattus norvegicus
Source: Rat Genome Database disease ontology annotations
Evidence codes: ISO sequence orthology; ISS sequence or structural similarity

A Waardenburg syndrome characterized by autosomal dominant inheritance of congenital deafness; pigmentation anomalies of eyes, hair, and skin; and dystopia canthorum that has material basis in heterozygous mutation in the PAX3 gene on chromosome 2q36.

Genes annotated directly (2):
- Mitf (melanocyte inducing transcription factor): ISO from ClinVar PMID:16199547; ISS from MouseDO
- Pax3 (paired box 3): ISO from OMIM; ISO from ClinVar PMID:10942418; ISS from MouseDO

Identifier: DOID:0110948
Synonyms: Waardenburg's syndrome type 1; Waardenburg syndrome type I; Waardenburg syndrome with dystopia canthorum; WS1
Parent terms: is a Waardenburg syndrome
